# regulation of odontogenesis of dentin-containing tooth (GO:0042487)

Organism: Rattus norvegicus
Source: miEAA, GO Annotations indirect mature

microRNAs (2):
rno-miR-503-5p rno-miR-378a-3p
